Organism: Homo sapiens
Source: miEAA, NPInter precursor

microRNAs (1):
hsa-mir-1260b

microRNA set: DDX3Y
